# neurofilament cytoskeleton

Organism: Xenopus tropicalis
Source: Gene Ontology annotations
Aspect: cellular component
Evidence codes: IBA biological aspect of ancestor

Intermediate filament cytoskeletal structure that is made up of neurofilaments. Neurofilaments are specialized intermediate filaments found in neurons.

Genes annotated directly (1):
- synm (synemin): is active in, IBA

Identifier: GO:0060053
Parent terms: is a intermediate filament cytoskeleton
